Organism: Homo sapiens
Source: ChEA3 tissue library, breast
Content: genes co-expressed with the factor in samples of this tissue

Co-expressed genes (300):
ZNF350, ZNF665, ZNF419, SPEF2, AK9, RP5-859M6.1, ZNF841, LASP1NB, GTF2IP7, TCF23, AC074141.3, ZNF549, RPS6KA5, MPV17L, KIF6, ZNF264, C3orf62, PRKN, ZIM3, ZNF154, HINFP, SMAP2, GMEB1, ZNF383, ZNF793,
ZNF766, RP11-1348G14.1, USHBP1, KCNG4, ZNF528, VSIG1, AKR7L, LRRC57, GTF2IRD2, ZNF844, INMT, TMEM266, ZNF577, CEACAM19, MTO1, C2orf92, MORN3, ZNF396, ZNF615, RP1-296G17.3, TTC21A, PHACTR3, GPR82, SCAI, ANKS3,
TRGVA, CPLX4, ZNF713, ZNF506, AS3MT, GRIN2B, FAM9B, ZNF891, NPFFR1, ZNF814, RHBDL2, CLNK, ZNF554, TMEM67, MTNR1B, ZNF850, C2orf81, ST8SIA5, AC092933.4, ZNF605, RNF215, ZNF716, ATP7B, KCNA7, RP11-147I3.1,
CA5A, CYB5R5, AGBL4, SLC25A34, AC016831.6, GPAA1P2, IL10, ELL2P4, BCLAF3, NUBPL, HELB, ZNF283, THAP6, ZNF440, CCDC30, HRH4, AC093642.5, DAND5, WHAMM, ADAMTSL3, ZNF430, SMIM31, SLC35E3, RP11-177N22.2, PSPN,
ZNF662, IDO2, CYSLTR1, RP13-198D9.4, ZNF8, SLC25A16, CTD-2179L22.1, ZNF674, TUBB8B, OLA1P3, TUBB8, ZFP14, RILPL1, CTD-2521M24.13, OR5J2, GABPB2, ZNF773, CRYBB2P1, ZNF321P, EPHA10, GNLY, RSPH3, CNR2, ZNF329, BCL2L14,
SMAD9, RAD51D, DNAH1, HYKK, POTEB, CHST12, ZNF708, CH17-472G23.2, ABRA, PATE4, SCAND2P, ZNF562, SLC14A2, RP11-226E21.4, PLA2G2F, ZNF558, RP11-124D2.7, ODF2L, SMAD2, LRP2BP, REXO1L2P, CPEB3, LRIG2, SLC52A1, LYRM7,
C5AR2, CFAP92, ZNF789, EIF4BP5, ZNF83, C5orf58, HAP1, VIPR2, RP5-1049N15.2, ERGIC2, DNAL1, ZNF829, AGO3, NMNAT1, CDX2, MGAT2P1, HNRNPA1P23, ZNF765, TRMT9B, DRAXIN, ATP1A4, RPL30P10, REXO1L10P, ARAP2, SLC26A8,
ZNF544, YTHDC1, GPR78, TMEM116, RP11-160C18.5, SLC4A5, GTF2F2P1, MTFMT, FAM153B, TBC1D3F, MED15P1, SNX18P10, ZSCAN22, DNAAF1, C19orf47, CASP10, ZNF616, PLCXD1, PROSER3, AC156455.2, RP11-606M12.1, WI2-88277B6.1, KIAA1958, SPANXN1, ATP6AP1L,
RP11-1396O13.22, RP13-150K15.1, OC90, CFAP54, NWD2, SLC35A3, RNF125, KATNAL2, TPM3P9, REXO1L6P, ZNF483, RP11-113C12.8, GOLGA2P5, ZNF500, CHP2, CYP3A5, RPS28P1, POTEB3, OR51G2, ZBTB8A, IZUMO1, CATSPERB, OR8B8, RP6-191P20.3, RP11-147B8.4,
WDR31, RASSF4, GUCA1C, CATSPERG, POTEB2, KCTD19, KCTD9P4, RP11-788M5.3, OLAH, OR1AB1P, ZNF90P3, OR51A7, SLC19A4P, SWSAP1, RP11-747H12.7, ZNF397, TENT4B, OR8G2P, OR2AS2P, SPACA9, DNM1P17, RP11-497J7.4, ATP1B1P1, DNAAF3, OR5BQ1P,
AF146191.8, IRGC, IRAK1BP1, UQCRHL, OR13D1, UNC13C, RP11-414C16.1, AICDA, MRM3P1, RP11-568G20.2, RP11-111M22.2, LRRC19, TP53TG3E, ZNF667, HOXD10, OR3B1P, TP53TG3, EIF4EBP2P3, ZNF225, CROCCP3, RP11-419N10.6, RP11-187E13.3, RP11-232A1.2, SLC30A2, ENSAP1,
TUBB7P, ABHD12B, RP11-676F20.2, RP11-93K22.7, RP11-529A4.5, OR2D3, PAAF1, ZNF439, RP11-313I2.8, RP5-1163L11.2, PRR30, RPL29P29, KRTAP20-3, HSPE1P1, AC008265.2, VN1R3, SCN3B, RP11-59D5__B.3, CERS5, OR6C73P, OR5B10P, SSMEM1, CEP164P1, RP11-339B9.1, RP11-320J16.1

Transcription factor: ZNF432 (zinc finger protein 432)
